# Olfactory Neuroblastoma

Organism: Homo sapiens
Source: DisGeNET, all sources
Class: Neoplastic Process

Score below 0.1, mostly text-mined (38):
POMC SMUG1 ASCL1 IDH2 OTX1 OTX2 SST TP53 CCND1 BCL2 BDNF CDKN1A CDKN2C DMD EPOR EWSR1 FGFR3 GLI2 HSPA5 HTC2 IGF1 LAMA2 CD99 NKX2-2 NTRK1
NTRK2 OMP RASA2 SMARCB1 SSTR5 STAT3 STAT5A STAT5B TERT NKX2-1 TTF1 CD274 FXYD5

UMLS: C0206717
